Organism: Sus scrofa
Source: Gene Ontology annotations
Aspect: biological process
Evidence codes: IBA biological aspect of ancestor; IEA electronic annotation

Genes annotated directly (3):
- RMND1 (required for meiotic nuclear division 1 homolog): involved in, IBA; IEA
- TACO1 (translational activator of cytochrome c oxidase I): involved in, IBA; IEA
- TRUB2 (TruB pseudouridine synthase family member 2): involved in, IBA; IEA

Genes annotated directly: involved in, IEA (10):
COA3, DDX3X, FASTKD3, MPV17L2, NFAT5, NGRN, RPUSD3, RPUSD4, SLC6A6, UQCC2

GO term: positive regulation of mitochondrial translation
Any process that activates or increases the frequency, rate or extent of the chemical reactions and pathways resulting in the formation of proteins by the translation of mRNA in a mitochondrion.
Identifier: GO:0070131
Synonyms: positive regulation of mitochondrial protein anabolism; positive regulation of mitochondrial protein biosynthesis; positive regulation of mitochondrial protein formation; positive regulation of mitochondrial protein synthesis
Parent terms: is a positive regulation of translation; is a regulation of mitochondrial translation
Regulates: positively regulates mitochondrial translation
